Organism: Homo sapiens
Source: Probes & Drugs

Targets (5):
- FFP: biochemical pActivity 4.25
- FBXO3 (F-box protein 3): biochemical pActivity 4.7
- MEN1 (menin 1): biochemical pActivity 4.7
- KMT2A (lysine methyltransferase 2A): biochemical pActivity 4.7
- RECQL (RecQ like helicase): biochemical pActivity 4.6

Compound: LAVENDUSTIN B
